spermatogenic failure, X-linked, 7
Homo sapiens, GenCC gene-disease validity submissions

Identifier: MONDO:0957202

Genes (1):
- CT55 (cancer/testis antigen 55): limited (unknown, Labcorp Genetics (formerly Invitae)) PMID:36481789
